Organism: Homo sapiens
Source: Harmonizome dataset HMDB Metabolites of Enzymes
Set type: metabolite
Association: protein-metabolite associations by manual literature curation
Measurement: association by literature curation

Genes (34):
LIPC, APOB, PLB1, CPT2, CEL, P4HB, APOA1, LIPF, LIPG, LIPE, MOGAT2, MTTP, SLC27A1, PNLIPRP1, PNPLA3, APOA5, PNLIP, MGLL, CPT1B, APOC3, CETP, LPL, CES1, MOGAT1, PNLIPRP2,
DGAT1, DGAT2, MOGAT3, APOA4, APOE, CD36, PNPLA4, CPT1A, LIPA

Gene set: TG(20:2n6/20:2n6/22:2(13Z,16Z))
Link: http://www.hmdb.ca/metabolites/HMDB53488
